organelle inner membrane
Homo sapiens, Harmonizome dataset GO Cellular Component Annotations 2023

The inner, i.e. lumen-facing, lipid bilayer of an organelle envelope; usually highly selective to most ions and metabolites. (Gene Ontology, GO_0019866)

Link: http://amigo.geneontology.org/amigo/term/GO:0019866
Set type: cellular component
Association: gene-cellular component associations from curated gene annotations
Measurement: association by literature curation

Genes (399):
ABCB7, ACAD11, ACAD9, ADCK1, AFG3L2, AGK, AIFM1, AIFM3, ALAS2, ALDH18A1, APOO, AQP8, ARL6IP6, ATAD3A, ATP11B, ATP1B4, ATP5F1A, ATP5F1B, ATP5F1C, ATP5F1D, ATP5F1E, ATP5F1EP2, ATP5MC1, ATP5MC2, ATP5MC3,
ATP5ME, ATP5MF, ATP5MG, ATP5MGL, ATP5MJ, ATP5MK, ATP5PB, ATP5PD, ATP5PF, ATP5PO, AURKAIP1, BCS1L, BOK, CABS1, CBX3, CCDC51, CDS2, CHCHD1, CHCHD3, CHCHD6, CHDH, CIBAR1, CKMT1A, CKMT2, CLPX,
CLU, COA1, COA3, COQ2, COQ3, COQ4, COQ5, COQ6, COQ7, COQ9, COX10, COX11, COX15, COX16, COX18, COX20, COX4I1, COX5A, COX5B, COX6A1, COX6B1, COX6C, COX7A2L, COX7B, COX7C,
COX8A, COXFA4, CPT2, CRLS1, CYC1, CYCS, CYP11A1, CYP11B1, CYP11B2, CYP1A1, CYP24A1, CYP2E1, DAP3, DHFR2, DHODH, DMAC1, DMAC2L, DNAJC19, DNAJC30, DPY19L1, DPY19L2, DPY19L2P2, DPY19L3, DPY19L4, ECSIT,
EFHD1, EMD, ENDOG, ETFDH, EXOG, FAM209A, FAM209B, FECH, FLVCR1, FOXRED1, GADD45GIP1, GARS1, GCAT, GHITM, GHRHR, GPD2, HADHA, HADHB, HCRT, HIGD1A, HSD3B1, HSD3B2, HSP90B2P, HSPD1, IFI27,
IFI6, IMMP1L, IMMP2L, IMMT, KGD4, L2HGDH, LBR, LDHB, LEMD2, LEMD3, LETM1, LGALS3, LRRK2, MAIP1, MAJIN, MATR3, MCU, MCUB, MCUR1, MGARP, MICOS13, MICU1, MICU2, MICU3, MPC1,
MPC1L, MPC2, MPV17, MPV17L2, MRPL1, MRPL10, MRPL11, MRPL12, MRPL13, MRPL14, MRPL16, MRPL17, MRPL18, MRPL19, MRPL2, MRPL20, MRPL21, MRPL22, MRPL23, MRPL24, MRPL27, MRPL28, MRPL3, MRPL30, MRPL33,
MRPL34, MRPL35, MRPL36, MRPL37, MRPL38, MRPL39, MRPL4, MRPL40, MRPL41, MRPL42, MRPL43, MRPL44, MRPL45, MRPL46, MRPL47, MRPL48, MRPL49, MRPL50, MRPL51, MRPL52, MRPL53, MRPL54, MRPL55, MRPL57, MRPL58,
MRPL9, MRPS10, MRPS11, MRPS12, MRPS14, MRPS15, MRPS16, MRPS17, MRPS18A, MRPS18B, MRPS18C, MRPS2, MRPS21, MRPS22, MRPS23, MRPS24, MRPS25, MRPS26, MRPS27, MRPS28, MRPS30, MRPS31, MRPS33, MRPS34, MRPS5,
MRPS6, MRPS7, MRPS9, MRS2, MTCO2P12, MTFP1, MTG1, MTG2, MTLN, MYOC, NDUFA1, NDUFA10, NDUFA11, NDUFA12, NDUFA13, NDUFA2, NDUFA3, NDUFA5, NDUFA6, NDUFA7, NDUFA8, NDUFAB1, NDUFAF1, NDUFAF2, NDUFAF3,
NDUFAF4, NDUFAF5, NDUFAF6, NDUFB1, NDUFB10, NDUFB11, NDUFB2, NDUFB3, NDUFB4, NDUFB5, NDUFB6, NDUFB7, NDUFB8, NDUFB9, NDUFC1, NDUFC2, NDUFS3, NDUFS4, NDUFS5, NDUFS6, NDUFV1, NDUFV2, NDUFV3, NEU4, NME4,
NNT, OMA1, OPA1, PARL, PDE2A, PGAM5, PGS1, PHB1, PHB2, PINK1, PLA2G4A, PLA2G4B, PLSCR3, PMPCA, PMPCB, PRODH, PSEN1, PSEN2, PTCD3, PTGS2, RCC1L, RDH13, RPS3, RSAD2, SCO1,
SCO2, SDHA, SDHB, SDHC, SDHD, SDSL, SFXN1, SHMT2, SIRT1, SLC22A14, SLC25A1, SLC25A10, SLC25A11, SLC25A12, SLC25A13, SLC25A14, SLC25A15, SLC25A16, SLC25A18, SLC25A19, SLC25A2, SLC25A20, SLC25A21, SLC25A22, SLC25A26,
SLC25A27, SLC25A29, SLC25A3, SLC25A32, SLC25A38, SLC25A4, SLC25A5, SLC25A51, SLC25A6, SLC27A1, SLC30A2, SLC41A3, SLC75A1, SLC8B1, SLC9B2, SMAD3, SMDT1, SMIM20, SPG7, SQOR, SRC, STMP1, STOML2, SUN5, TAFAZZIN,
TAMM41, TERB1, TERB2, TIMM10, TIMM10B, TIMM13, TIMM17A, TIMM17B, TIMM22, TIMM23, TIMM29, TIMM44, TIMM50, TIMM9, TIMMDC1, TM7SF2, TMEM11, TMEM120B, TMEM126B, TMEM160, TMEM177, TMEM186, TMEM223, TMEM242, TMEM65,
TMEM70, TMX4, TOMM40, TTC19, TYMS, UCP1, UCP2, UCP3, UNC50, UQCC1, UQCC2, UQCC3, UQCC4, UQCC5, UQCC6, UQCR10, UQCR11, UQCRB, UQCRC1, UQCRC2, UQCRFS1, UQCRH, UQCRQ, YME1L1
